Organism: Homo sapiens
Source: MSigDB 2026.2.Hs, GO molecular function

Members (5):
- KMT2A (lysine methyltransferase 2A)
- PRDM9 (PR/SET domain 9)
- SMYD1 (SET and MYND domain containing 1)
- SMYD2 (SET and MYND domain containing 2)
- SMYD3 (SET and MYND domain containing 3)

Set: GOMF_HISTONE_H3K4_TRIMETHYLTRANSFERASE_ACTIVITY
histone H3K4 trimethyltransferase activity
Exact source: GO:0140999
